# Lymphomatoid papulosis

Organism: Homo sapiens
Source: Enrichr library Rare Diseases AutoRIF ARCHS4 Predictions
Set type: genes associated with a disease
Resource: https://amp.pharm.mssm.edu/geneshot/

Genes (200):
ACTR3, ADAM8, ADAR, ADCY7, ADGRE5, ADORA2A, AKNA, ANAPC2, ANXA11, AP5B1, APBB1IP, ARAP1, ARHGAP27, ARHGAP30, ARHGAP4, ARHGAP45, ARHGEF1, ARHGEF18, ARHGEF2, ARID5A, ARRB2, BCL3, CAPZB, CARD11, CARMIL2,
CCR5, CD4, CD48, CD53, CDC42SE1, CH507-9B2.1, CHST11, CMTR1, CORO1A, CRTC2, CSK, CSNK1G2, CTSZ, CYBA, CYTH1, CYTH4, DCAF15, DENND1C, DENND4B, DNM2, DOCK2, EFHD2, EHBP1L1, EHD1, ELF4,
ELL, EML3, ETS1, FBRS, FERMT3, FMNL1, FMNL3, FURIN, GAK, GBP2, GMIP, GNAI2, GPSM3, GRAMD1A, GRK2, GRK6, GRN, HCK, HCLS1, HELZ2, HLA-A, HLA-B, HLA-E, IKZF1, IL10RA,
IL4R, IRF5, ISY1-RAB43, ITGAX, KDM2A, KHNYN, KLF13, LAPTM5, LCP1, LCP2, LGALS9, LILRB2, LITAF, LRCH4, LRP10, LSP1, LYN, MAN2B1, MAP2K3, MAPKAPK2, MBD2, MGAT1, MOB3A, MSN, MYH9,
MYO1G, MYO9B, NBEAL2, NCF1, NCF1C, NCF2, NCKAP1L, NFKB1, NFKB2, NFKBIE, NINJ1, NLRC5, NOD2, OGFR, PACS1, PARP10, PIK3AP1, PIK3CD, PIK3R5, PILRA, PIM3, PLCB2, PLEKHM2, PLEKHO1, PLEKHO2,
PNPLA6, PPM1M, PPP1R18, PPP1R9B, PPP6R1, PRKCD, PTK2B, PTPN1, PTPN6, RAB35, RAC2, RAPGEF1, RASA3, RASAL3, RASSF5, RELB, RELT, REXO1, RFTN1, RHOG, RIN3, RNF19B, RPS6KA1, RUNX3, SASH3,
SBNO2, SEPTIN9, SH3BP1, SHKBP1, SIPA1, SLC15A3, SMAP2, SOCS1, SPI1, SQOR, STAT5A, STAT6, STK40, STX11, STXBP2, SUN2, SZRD1, TAP1, TBC1D2B, TCIRG1, TEP1, TFEB, TGFB1, THEMIS2, TICAM1,
TLN1, TMC6, TMEM127, TNFAIP2, TNFRSF14, TNFRSF1B, TNIP1, TRAF1, TRAF3, TRAPPC10, TRIM25, TYK2, TYMP, UBALD2, UNC93B1, UPF1, USF2, VASP, WAS, WDR1, WDR81, WIPF1, XAB2, ZC3H12A, ZDHHC5
